# Endometriosis

Organism: Homo sapiens
Source: Harmonizome dataset DISEASES Text-mining Gene-Disease Association Evidence Scores 2025
Set type: disease
Association: gene-disease associations from automated text-mining of biomedical literature
Measurement: association by text-mining

The growth of functional endometrial tissue in anatomic sites outside the uterine body. It most often occurs in the pelvic organs. (Experimental Factor Ontology, EFO_0001065)

Genes (3254):
ESR1, PGR, POLE, TP53, PTEN, MLH1, MSH6, GNRH1, MSH2, PMS2, PIK3CA, AMH, CYP19A1, AKT1, ARID1A, CTNNB1, PIK3CG, ESR2, PIK3CB, PIK3CD, ERBB2, MTOR, KRAS, BRCA1, CDH1,
EGFR, HOXA10, NDC80, BRCA2, TGFB1, CD274, MYC, CCND1, IL6, BCL2, CDKN2A, GAPDH, TNF, MMP9, MME, PAX8, JAZF1, STAT3, PPP2R1A, IL1B, CD8A, IGF1, BRAF, MMP2, HIF1A,
ACTB, INS, EPCAM, PARP1, CXCL8, EGF, SHBG, NLRP7, CASP3, WT1, CDH2, KRT7, HSD17B2, PXDN, PXDNL, PTGS2, IGFBP1, KHDC3L, HSD17B1, ZEB1, PRL, SNAI1, POLD1, FGFR2, PIK3R1,
BAX, CD4, CCK, MAPK3, EZH2, PIK3C3, ATM, IFNG, IGF1R, GPER1, JUN, WNT4, L1CAM, PCNA, CD44, PDCD1, FBXW7, STK11, CDK4, AR, IL10, PAEP, KIT, ANXA5, SRC,
CCL2, MUC1, MDM2, CTLA4, LEP, YWHAE, SUZ12, CEACAM5, MUC16, CCNE1, ALB, FOXO1, SNAI2, FN1, WFDC2, KDR, CALB2, NFKB1, SMARCA4, BIRC5, IGF2, HNF1B, FGF2, KRT20, IL1A,
DNMT1, MSH3, FSHR, GREB1, GSK3B, CHEK2, SOX2, METTL3, PMS1, NUTM2A, POU5F1, ZC3H7B, CDK2, CDKN1A, NR5A1, PALB2, RB1, MUTYH, EPM2A, DHRS11, SMAD4, FGFR1, NANOG, FLT1, CALD1,
NOTCH1, PPARG, CXCL12, NAPSA, GATA3, RAD51C, NRAS, CDX2, GNRHR, IL2, H3C12, PHF1, H3-3B, HOXA11, E2F1, ADIPOQ, FOS, BCL2L1, CCL5, CD34, PECAM1, H3-4, H3-5, H3C13, ZEB2,
CXCR4, RPS6KB1, RAD51D, DICER1, NCAM1, MMUT, CDK1, PAX2, TERT, LIF, VEZT, FOXP3, IDO1, TWIST1, SPOP, METTL14, FGF9, NTRK1, CRP, SMAD2, CDK6, OXT, SMAD3, HGF, CDKN1C,
CASP9, TRIM44, ERBB3, FTO, FGFR3, TIMP1, NCOA3, PROM1, CYP17A1, CCNB1, DNMT3B, HDAC9, S100A6, ARID1B, FOXL2, MMP7, MAPK8IP1, SIRT1, SERPINE1, AKT2, CCNL2, JAK2, FGF10, FGF7, MLH3,
MET, EP300, CHEK1, BARD1, CYP1B1, FGF4, CCNA2, IL4, RAD51, FSHB, FGF3, FGF18, KISS1, FOXO3, IL17A, ICAM1, HMGA2, NGF, AFP, CD68, TLR4, YTHDF2, HAND2, ALKBH5, FOLR1,
HAVCR2, SLC2A1, FOXM1, REEP5, PDCD1LG2, PTPRC, CASP8, DNMT3A, FGF8, VEGFC, PDGFRA, PDGFRB, FGF5, MEAF6, FGF17, CDH17, AURKA, FGF20, FGF6, SALL4, FGF16, FGF22, CYP1A1, HSP90AA1, FASLG,
CD163, STAR, HRAS, SULT1E1, CDKN1B, ALK, RET, LAG3, UNK, MMP3, AMHR2, TIMP2, TCHP, NF1, TGFBR2, HNF4A, AKR1C3, PTGER4, CREB1, PTK2, MMP1, PKM, CYCS, SUSD2, CTCF,
SPP1, YAP1, KLF9, MCL1, AKT3, CSF1, SLCO2A1, PLAU, KRT8, SMARCB1, RHOA, TSC2, HSP90AB1, BECN1, GDF9, LHCGR, YTHDF1, ESS2, FOXA1, MAP2K1, MAPK1, RAD50, SOX4, EIF4EBP1, IGF2BP1,
HLA-G, TGFA, CXCL10, WNT7A, EIF2AK3, WTAP, INSR, HDAC1, RNF43, SDHC, CSH2, ENG, RASSF1, CCNA1, GNRH2, SOX17, ERBB4, CSF2, KLF4, NUTM2B, YTHDC1, FGF13, STAT1, IL18, CYP11A1,
STS, IGFBP3, TGFBR1, ITGB1, CSH1, ALDH1A1, IDH1, CSF3, AURKB, INSM1, ITGB3, PGF, MSLN, CSF1R, PTGDR, KRT19, WEE1, CXCL1, PLG, BCL2L11, IL11, BMI1, NT5E, DROSHA, AHR,
TIGIT, VIM, PIK3R2, PLK1, CCN2, COMMD3-BMI1, AXIN1, CHD4, KLK3, AKR1C1, CDC42, GZMB, RHCG, DKK1, CDC42SE2, PIWIL1, AGO2, PGRMC1, KRT18, NCOA1, BDNF, STMN1, WNT5A, FLT4, SOX9,
KEAP1, KRT5, ESRRA, PRKDC, CD86, TRPV1, NFE2L2, XIAP, IL15, ABL1, IGF2BP3, AXIN2, FOXA2, HSPA4, ANXA2, HSPA5, MCAM, PRKACB, TIMP3, MMP14, MSI1, BMP15, CD24, CLDN4, KMT2D,
MBTD1, EMX2, BRD4, LDHA, CCN1, NLRP5, NFKBIA, THBS1, KDM1A, ABCG2, MED12, OVGP1, HOXA9, CXCL9, ABCB1, PRKACG, MIF, PRKACA, FGFR4, FCGR3A, RUNX1, CNMD, MYCN, YY1, RBM15,
HSD3B1, RELA, CREBBP, NR2F2, GPX3, CD99L2, NCOA2, FCGR3B, TMC6, CD99, VIRMA, GLI1, NOTCH3, ATRX, ZC3H13, VTCN1, PIWIL4, IRS1, IGF2BP2, MAF, AXL, VCAM1, VEGFD, STAT5A, MRC1,
HDAC2, CDKN2B, GSTM1, STAT5B, TET1, IL13, LGR5, KAT2B, F3, EPAS1, EMP2, PBRM1, E2F3, EGR1, YTHDF3, TAC1, PHLPP2, CAV1, HNRNPC, OXTR, DNAH8, KMT2C, LEF1, CD28, SFRP4,
POTEF, JAK1, UCHL1, CD9, SYP, KLF5, CD276, CD80, SP1, EZHIP, PADI6, THY1, GPX4, EIF4E, TGFB2, BMPR1A, FST, CYP3A4, PDCD4, S100A4, SMARCA2, ELAVL1, HOXB13, PRF1, SDC1,
FASN, CXCR2, HBEGF, NOTCH2, TACSTD2, CDK12, CCND2, HDAC3, VPS11, ADIPOR1, SGK1, EXO1, HMOX1, YTHDC2, GATA6, SRY, FGF1, CDKN3, NAMPT, TEK, PDPN, CASP1, IGFBP2, FLT3, WNT1,
NLRP3, GSTP1, ENO1, COMT, ARID5B, NTRK2, ITGAM, KLF12, MAPK8, PPARGC1A, KISS1R, CSMD3, PROK1, MGMT, PTPRN, HNRNPA2B1, TOP2A, UBE2C, ESRRG, COL1A1, KLRK1, CCL3, WNT3A, PPIG, RICTOR,
LOX, TGFB3, NR3C1, ADIPOR2, FOXC1, GPT, SATB2, IHH, CXCL5, CEBPB, BCL6, AREG, MDM4, KITLG, GRB2, YBX1, ANGPT2, GPX2, NLRP2, CD47, MUC4, ETS1, MKI67, CDC25A, OOEP,
ACVR2A, IFNA1, POMC, TBL1X, IDO2, ARL14EP, IKBKB, RAD51B, DGCR8, B2M, CUL3, LGALS1, SHH, MYB, GPX5, GPX7, GPX8, JAG1, DNTT, EWSR1, CLDN6, TBCE, RETN, RETNLB, SKP2,
ARID2, CD19, LTF, ASRGL1, ARG1, PAQR8, CCNB3, GPX6, IDH2, DUSP6, MRE11, EPHA2, SMAD7, CXCL11, CCDC170, TUG1, ETV5, NPM1, HSPB1, PTGER3, RPL22, H2AX, EZR, SETD2, GATA2,
TNFSF11, CLDN3, IL33, TNFRSF1A, PTPN11, ROCK1, CDH13, MTA1, SLC2A4, METTL16, RBMX, CCL4, HMGB1, XPO5, TNFSF10, HSPB3, KAT2A, CD40, MEI1, ILK, ENO2, LEPR, TCF7L2, UCN, SLCO6A1,
ZNF217, PAPPA, TNFRSF10B, FOLR2, ALKBH1, CDC20, COL18A1, TET2, CCR2, EBAG9, HDGF, SFRP1, RPS6KB2, LIFR, DAPK1, STAT6, SCGB2A1, PEG10, GJA1, NKX2-1, CALM3, CAPS, ERCC1, TLE6, ATG5,
SCARB1, NTHL1, RARA, LGALS3, FKBP4, DYNC1I2, RUNX3, H2AC20, CEBPA, NCOR1, AGT, RUNX2, APAF1, PLEK, VCAN, HDAC6, CXCL2, TACC3, BUB1, ULK1, HSPB2, RPTOR, ARNT, SHC1, SREBF1,
TLR2, ERVW-1, XRCC1, PPARA, IGF2R, FUT4, CD36, MYD88, IL1R2, PLEK2, BMP4, FANCD2, ANGPT1, CXCL13, TP63, CHI3L1, SFN, H2AC18, CASP7, CA9, RAF1, PGRMC2, PTCH1, MAP1LC3B, ESRRB,
RRM2, PIK3R3, BANF1, TP53BP1, BMP2, PLAGL1, PRKCA, LIN28B, HSD3B2, HK2, CCL20, SCARB2, ROS1, VEGFB, RSPO1, LCN2, CDC25C, GNAS, CALML3, IL1R1, APC, MSN, PAQR5, LGALS9, H4C6,
RPS6KA1, BSG, CCR7, ATG7, CXCR1, NR4A1, BCORL1, SST, PSG1, DLL4, TFF3, CALML6, CLDN7, EEF1A2, TWSG1, CALML4, SDHB, VTN, ID4, ITGA6, CALML5, TG, TAC3, TJP1, HMGCR,
LRP1B, NSD2, PTGES, FANCA, LRP5, VWF, LATS2, CD63, TTN, PIP, ALPP, MTDH, FOSL1, SYNE1, APOA1, IL7, STUB1, CRH, NQO1, IFNB1, CCL11, MYOG, MAP3K1, KDM6A, MYH14,
GADD45A, AKR1C2, SOCS3, GPC3, EDN1, YWHAZ, MYOD1, CXCL14, CYP2D6, ENTPD1, FSCN1, HLA-A, CYP1A2, TFPI2, H2BC21, LPAR3, NUMB, TCF4, BUB1B, CCL22, SKP1, PGK1, AKT1S1, PDGFB, NUMBL,
PXN, CCR1, CXCR3, TFRC, CCR5, ETV4, CFLAR, CHGA, CUL1, TNFRSF9, PTGFR, MUC6, TAGLN, HDAC4, DACH1, KLRC1, NR1I2, ID1, ZFHX3, CCNB2, SOCS2, WIF1, PMAIP1, TET3, MAP3K5,
TPX2, ERCC2, THBS2, H4C7, PI3, ANXA8, RBM15B, CDH3, NTRK3, XRCC6, TXN, SQSTM1, SERPINB2, TRAF6, ATF3, MMP11, F2, CD69, SULT1A1, IRF1, KMT2A, EHMT2, LATS1, ALCAM, CHUK,
GNAQ, GZMA, ZC3H7A, ARHGAP35, BNIP3, PRLR, GUSB, FRS2, SLC2A3, CGAS, CTSD, NOS3, CCND3, SOS1, MCM7, CX3CL1, PTGS1, PAK4, SLPI, IL5, PTH, ATR, INHBA, IRS2, TUBB3,
ITGAX, ANXA1, REL, SIRT3, HLA-C, ACTA2, MMP26, MTHFR, PIWIL2, SMARCC1, HMMR, LIN28A, RPS6KA3, FAT1, HPRT1, SLC1A5, BRD8, PLAUR, MDK, XPO1, REN, PTGER1, SFRP2, GDF15, DAXX,
CCNE2, APEX1, CDH5, SOCS1, RASA1, RHEB, GCG, SPARC, NF2, KLF11, TLR3, FZD7, ACE, PSG3, NRIP1, RAD21, TMPRSS2, HOXA13, NCR1, NLRC5, SCGB2A2, TWIST2, LILRB2, OGG1, KIR2DL1,
FANCM, XRCC5, IL16, BTRC, OCLN, ANO1, DKK3, RDX, APOE, HP, SLC16A3, SIX1, UHRF1, MCM6, NFE2L3, SLC7A11, CTNNA1, WRN, CLDN1, SERPINA1, USP7, CIP2A, CTAG1B, HAS2, RPS6,
WNT10B, KLRD1, HOXD10, SPHK1, TGFBR3, E2F4, ITGAV, NDRG1, TBP, NCR3, GLS, GC, SOD2, IGFBP5, PAQR7, HLA-E, RHOC, FMR1, EPHA1, SKAP1, UGT1A8, GSDMD, FZD10, PVR, MEST,
PFKFB3, BIRC2, TTR, MITF, EPHB4, BGLAP, IL3, ITGAE, NRP1, VSIR, DENND1A, NMU, FAS, ASB2, KIR2DL4, P2RX3, PHGDH, SLC2A6, ADAM17, HOXB9, FOLR3, PPARD, WNT2, ABCC1, FOXP1,
HSD17B7, PSG8, CFL1, ACVR1B, MAML3, SNCG, MAPK14, PSG6, SCRIB, ZFP57, TTK, ANXA4, VCL, TSG101, E2F2, DVL1, MAP2K4, IL6R, ATF6, HSPA8, IGFBP4, DUSP1, HOXA5, CD27, TYMS,
ZNRF3, MMP13, TAGLN2, GLI2, CTSB, TRPV2, IRAK1, XBP1, PSG11, ACSBG1, ICOS, TRPA1, PSG7, SIRPA, DNMT3L, ESPL1, GPCPD1, PAQR6, BCR, NME1, TNFRSF4, JAG2, DLK1, DRD2, FABP4,
ARG2, KLF2, MMP12, LAMC1, PDPK1, CTSS, ACLY, TFAM, SIRT2, UGT1A10, EREG, IL37, NPY, SIRT6, RARB, BGN, AMACR, PEG3, CTNND1, SELL, CARM1, MT1E, CHKA, PCDH10, MECOM,
LRP6, LEFTY2, SELE, GREM1, CD226, TFF1, CADM1, NCAPG, KAT5, SOX10, BTLA, PRMT5, IRF3, ATAD2, BST2, RBBP8, FADD, KNG1, IZUMO1R, ARRB2, SSX2, ERRFI1, TNFRSF10A, GSR, KCNE1,
UGT1A4, E2F7, GLS2, DPP4, NOTCH4, AKR1B10, SLC16A4, AFAP1, CCL7, UGT1A7, FGA, MYBL2, NEDD4, TNFRSF18, TNFRSF11B, RPS6KA2, FH, PCSK9, CALR, NOG, PTPN18, XRCC2, CCL21, KIF2C, UGT1A1,
CCL8, MCM4, IFNA2, TFAP2C, SRD5A1, EML4, AGTR1, CTBP1, TRIB3, GHRL, CISH, XRCC3, GLB1, TP53INP1, SOX11, PTTG1, MSX1, MAPK7, PSG2, ROCK2, RELB, GCM1, UGT1A6, TP73, LILRB1,
DDIT3, PSG4, JUND, SMAD5, CXCL3, NR5A2, IER3, TACR3, PDK1, ARRB1, MUC2, EIF2AK2, BAK1, MUC5AC, MSI2, BRD7, SOX7, TCF12, MPO, TNFRSF1B, BHLHE41, PARP2, DEPTOR, TXNIP, GATA4,
FKBP1A, ITGA1, SERPINB5, A2M, TRDMT1, PELP1, SMOC2, LPAR1, FZD8, PHLPP1, CD81, ADRB2, CCL17, TAF1, HPGD, SIRT7, PAX3, SLIT3, DDX53, POSTN, ITGA5, HOXB7, PPRC1, CRABP2, APOB,
PUM1, CEACAM1, PER2, MMP10, EFNB2, LYVE1, SUMO1, HPGDS, CYP2C19, SDHA, EPHB2, DIRAS3, ADM, COL1A2, AIM2, CBLL1, TYMP, IL22, TRIM24, INHBB, DLL3, CTCFL, RORA, DDIT4, SIGLEC15,
CX3CR1, EPM2AIP1, HDGFL1, PRDX1, ELF5, ERVFRD-1, SEMA3F, ANG, SETDB1, CD38, HLA-B, CLU, WNT11, RAD54L, PIGR, FANCC, SERPINC1, FABP5, SRSF1, TLR7, INPP4B, ZP3, IL32, ENPP2, HNF1A,
BMPR1B, KRT14, EFEMP1, TRPS1, MYO16, PRKG1, KLLN, FCGR1A, SPOPL, CCL18, RBX1, RXRA, NOBOX, DIABLO, TRPM4, UBE2S, SMARCC2, SMAD9, TRIM28, LCK, LBR, ATG12, LMNA, PDIK1L, B3GAT1,
MCM8, NGFR, EPO, SPAG9, SIGLEC1, IFITM1, C3, IL1RN, DLGAP5, CD3E, TLN1, SNX11, GRB10, ZBTB16, RERG, PPP2R2A, CCL19, LSR, FOXO4, CD33, CDK9, DDX5, AKR1C4, SULT1B1, ITCH,
HSPE1, BIRC3, SPRR2F, PDHA1, MEN1, SP6, LASP1, ADAM10, MST1R, ERN1, LRTOMT, ANGPTL4, TLR9, HMGB4, CDO1, PON1, KIR2DL3, FKBP5, CD40LG, CTSK, BRD2, NSD1, CD200, RBPJ, PSG5,
HEY1, ETS2, TCF7, MYH11, BTG2, XRCC4, PSG9, TYRO3, TIMP4, CDK7, CRHR2, CSNK1A1, CD1C, CHD1, NCOR2, TNFRSF14, ELN, MLST8, PARK7, DUSP2, CDT1, SULT1C4, LRPPRC, ROBO1, KLF6,
RND3, STAG2, CTTN, CTHRC1, PPM1D, EIF3C, CDC6, FOXC2, JAK3, FIGLA, NKX3-1, TRAT1, PPP3R1, CENPA, MGLL, COL3A1, ADAM19, RECK, RCC1, ABCA1, CD82, TRPV4, CD83, ASTE1, BMP7,
DDR2, ELF3, CTRL, CXCL16, AGR2, SLC7A1, TBK1, RBP1, CD74, MIER1, GDNF, MCM3, DLL1, LMNB1, MECP2, WWOX, ITGB4, MAD2L1, PHLDA2, HOXB2, CYLD, SATB1, MAT2A, CRHR1, CFL2,
SPRY2, LGALS9C, S100A11, ETV1, TRPV6, SGK3, EP400, FGFRL1, LGALS9B, FZD5, ETV6, U2AF1, ITLN1, SULT1C3, PER3, ADAR, TACR1, KAT6A, WNT7B, DKK4, CEP55, ZNF154, EIF4G1, MAP1LC3A, SMARCA5,
CD151, FANCI, SMARCA1, ACVR2B, NRG1, FOSB, DCST1, PRDM1, NCR2, SMC3, VAV3, PAWR, FZD2, NUF2, RPS6KA6, HEATR6, LTA, SERPINA3, FEN1, LPAR2, CENPF, TBX21, H1-0, DLX4, TPM3,
TNFRSF8, FURIN, HDAC8, PIK3IP1, TCF21, ACKR2, KAZN, NES, SPOCK2, FYN, PTP4A3, SCD, EIF2S1, CASP5, CDCA8, ACSL4, JARID2, FHIT, HIC1, MZF1, ASPM, NAPEPLD, RPRD1B, TFE3, ATP7A,
LOC102723407, GFAP, RXFP1, PLAG1, PDK4, SULT2A1, FZD4, SLIT2, FOLH1, TERF1, BCL9, AKR1B1, FAT4, PRDM2, HNRNPDL, SMIM20, TPO, PPP2CA, CCN5, CHFR, TFAP2A, NNMT, MUC20, ITGA3, LAMP1,
ARAF, PEBP1, IGFBP7, CCL25, PIK3R5, ADORA2A, CCN4, MSR1, KIF11, CRY2, CD96, NFYA, FBP1, RARRES2, CFTR, OSM, BRD3, S100A1, ERV3-1, DKK2, SUV39H1, E2F6, MEIS1, APP, HS3ST2,
PTBP1, MELK, TNS1, IL11RA, NECTIN2, KLK6, HNRNPD, TAF1B, BBC3, ZIC2, ZUP1, LAPTM4B, IKBKG, KRT17, SIRT5, BTK, TDO2, ACKR3, MYCL, WWTR1, DUSP12, NFATC1, TRIM25, PDK2, ISG15,
SELP, PSMD10, SETD1B, STC1, ABCC4, SNRPN, TRIM27, MSH4, SETD1A, ABRACL, SLC31A1, KCNN4, S100A13, HSP90B1, HMGA1, EFNA1, SERPINA12, CDK5, HNMT, HNRNPK, H6PD, GNLY, CDK8, SOS2, NBN,
CTBP2, MACC1, SOX6, SEMA3A, CD70, DHFR, AJAP1, RSPO3, FOSL2, REC114, GATA1, NECTIN4, SESN2, GPI, AZGP1, KDM4A, CD3D, PPBP, CRY1, TFEB, SMARCE1, SOX15, TWNK, HOXB6, XPA,
GLI3, KIF23, NUCB2, LAMC2, IPO13, IL9, ITGA2, ADAM12, CDC25B, PINK1, EPC2, CCRL2, RNH1, SRSF3, AMOT, BNC2, TDG, NCOA4, RABIF, PDGFA, SPINT1, GAS6, FANCF, SEMA3B, RBL2,
ANPEP, KDM5A, CPEB1, MAPK9, RNF223, KDM5B, RBM10, ID3, CTSW, SRA1, HOXB5, CYP2B6, NUCLEOLIN, SOCS6, WDR5, MICB, ABCC2, APOBEC3B, FAAH, SFRP5, PIAS3, ATF4, KLF17, CGB5, CYP27B1,
TNKS, DCN, NTF4, TRIM29, VIP, SLC45A3, BCAR1, VASH1, TOP1, HES1, NOX4, HOXB3, GSK3A, PPP2R5C, CDC45, IFNA17, TMOD3, CYP3A7, ITPR1, LAMA5, TRPC1, PIR, HSD17B12, RAP1B, CYP26A1,
FBLN1, MCM5, RBBP4, PAK1, NR0B1, SRD5A2, PPP1R14B, ESCO1, MAP3K4, CCR6, HLA-DRA, CD55, SUFU, IL7R, WNT3, BCL2L2, PTGIS, EGLN1, POLE2, SLC2A12, HOXC6, KAT6B, CYP2C9, UGT2B17, COPS5,
PBX1, CCNG1, AQP5, FTH1, CA2, PSMC4, MAGEA4, EOMES, HOXA7, NFKB2, CLOCK, PDGFC, NFATC2, OLFM1, DOT1L, RPL19, UBE3A, CBX2, PTGES2, FXYD5, NR4A3, G6PD, PKMYT1, TNKS2, FSTL1,
SP3, GPT2, KIF20A, NR1H4, VDAC1, TPPP3, THBD, KIR3DL1, TCF15, CSK, LYN, SLC7A5, TIE1, CIITA, APLN, UGT2B7, MCM9, SLC3A2, SAA1, ESCO2, ZNF366, WNT5B, YES1, ST6GALNAC1, SEPTIN9,
FAT3, SERPINA6, GNA11, CLPTM1L, GALNT6, RAC2, FPR2, EIF4A1, SYK, GADD45B, DACT1, NEK2, TRPM8, IGFBP6, CELF4, NKRF, LNPEP, ACTN4, PTPN22, CCDC6, FOXJ1, KMT2B, NEDD8, ELK4, ST14,
CLDN9, LAMTOR5, FZD1, E2F5, STRA6, XPR1, PRDX2, SIN3A, ATG3, MDC1, NECTIN1, PDGFD, CACNA1D, PRMT1, PVRIG, ACVR1, TGM2, SIRT4, RIPK1, ERCC4, UGT2B15, SMAD6, KIF4A, FZD9, ORM1,
ELANE, SOD1, ERCC5, GART, SNAI3, S100A2, SRSF2, SRF, TYR, FCRL3, TP53BP2, MMP16, SLC16A1, PHB2, BIVM-ERCC5, ALKBH3, BAG3, ZNF763, TRPC6, HOXC8, TEAD4, BRD9, ZSCAN1, F7, OLFM4,
ATP4A, SPI1, HSD11B1, FBN1, BHLHE40, PF4, MIIP, BAD, KLF15, ATP12A, NTF3, CACNA2D3, TCEAL7, STC2, FAM228B, SLC2A8, RRM1, RPL5, SETMAR, NLRP1, ATG14, EIF2AK4, PTPA, PLAT, KCNQ1,
ABRAXAS1, PRKCD, PTCH2, TSPYL5, KLF8, NODAL, NSUN2, ECM1, SDHD, ZNF569, NR3C2, RPL7, FUS, ZIC1, AGER, TEAD1, ESRP1, RAD52, LUM, SMARCD1, MSX2, PTN, HCLS1, CDCP1, USP14,
SESN3, ZNF44, NAT2, VHL, PFKM, DDB2, TNS3, ZCCHC4, RCOR1, ACTL6A, PRDX3, CLCN3, MUC5B, TRH, CBX7, UBC, SERPINE2, PPIA, ERCC3, CDH11, COL5A2, EIF3E, CDK19, MAGEA3, CD247,
HNRNPA1, ZNF629, SDC4, PDE4DIP, ZNF501, CREM, NFE2, CCR8, H2AZ1, PTK6, ZNF436, NAIP, GPR173, TBX3, HSPA1B, PSAT1, SREBF2, METTL5, RBBP7, DES, MSTN, ALDH1A2, MYOF, SNRPA, DHCR24,
STOM, REV3L, GRP, EEF2, NPAS2, IL2RA, ADAMTS1, ACE2, STAT4, MAP1A, CTSL, EPHA3, RALA, CHIA, RNF2, SPAM1, VSIG4, NUTM1, BMP6, PAX5, SOX5, IRF4, ARF6, UGT2B28, ALOX15,
SOX1, SLX4, NSD3, NOS2, CRK, SLC35A2, WNT6, SULT2B1, FGF19, ILF3, PLA2G2A, PTHLH, ITGB8, MAML1, DNAJB1, PTPRD, PROX1, TACC1, COL4A1, PRR5, DHFR2, HSD11B2, TAGLN3, SMO, DDR1,
DUSP4, TK1, FDX1, UTF1, HOXC11, PKP3, F11R, IFNA13, PTGES3, PLK4, DUX4, CAMK4, BRIP1, KDM2B, TGFB1I1, KDM6B, DEPDC1, GPC1, HIF3A, LDLR, SMURF1, CD1D, RAP1GAP, RASSF2, NOD2,
CCR3, FGR, ATF2, BHLHE22, ADA, GSN, CXCR6, MAPK13, BET1L, ACACA, HIPK2, HYAL2, POLR2A, PABPC1, AHRR, BCOR, S100A10, FSTL3, NR2F1, BMP1, SPINK1, TGFBI, CYP2E1, TYK2, PTGER2,
PPME1, MUC17, NCAPH, IFNA21, FLCN, MAPKAP1, FANCL, HOXD9, CXCR5, FBXO5, CD160, STAG3, QKI, FPR1, RECQL4, ANXA3, CNR1, ONECUT3, AHSG, CUL4B, AGTR2, MLLT3, IL24, PPIB, SFPQ,
HTRA1, RNF144B, PAQR9, CD22, EMSY, ODC1, HDAC11, CLPP, CEBPD, ULBP2, CMKLR1, HEY2, LIMK1, OPCML, OPRM1, NID1, IFNA6, RAB25, DAZL, PLCG1, SLC22A17, RAC1, IL6ST, GCLC, PGA5,
WWP2, CEL, SPDEF, MBD4, TLR1, DPP3, KCNA3, HCK, TNS2, GSDME, CYP27A1, DHX9, MTAP, SRP14, FOXD3, WNT10A, BBOX1, CD109, TRIP13, BRMS1L, KLF13, ARTN, STARD13, CIRBP, SACK1D,
IFNA10, ASXL1, TES, ATG13, IFNA4, CD48, ALPL, XCL1, PTX3, RNF183, NUPR1, LPP, FOXQ1, IL3RA, DCLK1, PLOD2, NEDD4L, MAP3K7, MMP24, IFNA5, PRSS8, NTSR1, MAP3K8, IFNA7, DAB2,
CDC73, MTA3, HYAL1, GPR55, MAL2, CLDN18, IFNA14, HMGB3, CMA1, PYCARD, UCHL5, IFNA16, MERTK, BCAR3, IFNA8, RALGDS, S100B, IQGAP1, BMPR2, MAPK12, TRPM7, PTPRT, ACP5, FZD6, LIPT1,
ESM1, ALOX5, SRSF10, ALDH1A3, EEFSEC, EIF4A3, EIF4A2, PIWIL3, ORM2, HLA-DRB1, CASP6, GAST, SERPINF1, KMT5A, LRP2, TROAP, FLNA, DFFA, NECAB3, TNFSF13B, DUSP5, HSD17B6, CANX, PIK3C2B, TNS4,
TRIM33, SRD5A3, CAMK2G, TMCC1, PRDX4, TNFSF4, S100A7, DDX17, TOX3, MAOA, HPN, DAPK3, APLNR, RPLP0, TRPC3, KLK1, CLDN2, CAMKK2, BAG1, AGO1, PCGF1, PAX6, SIK1, MC1R, PRKN,
USP17L2, TIAM1, CD209, EPRS1, PPP1R13L, HMGCS1, PDYN, PRMT6, HTRA2, GHRH, IL2RB, SOX8, GRB7, CYP2C8, DKC1, POLL, RB1CC1, PSMD5, PRAME, MYL9, DIO3, LRG1, CD2, HSPA9, ZP4,
PGM1, AURKC, SENP1, STX5, PNMA2, FCGR2B, TSLIG3A, AQP8, SSX1, CLEC11A, PHF19, AMER1, ZP2, PIK3R4, TLN2, VASP, BAP1, S1PR1, ANLN, GABARAPL1, FANCE, TNFRSF21, TIPRL, TLE1, RAB11FIP1,
PBK, PTPN6, ACAN, SMURF2, LAMC3, NACC1, FTL, TNFAIP6, CD79A, PTK2B, HSPA6, CKS1B, PPP2R1B, SDHAF2, FRZB, PTPN1, ANK1, PLP2, CDX1, SND1, ITGB2, IKZF1, CSE1L, NUSAP1, BTC,
IRF7, RARS1, ADAMTS9, TLR5, NTN1, TXN2, POLE3, NR0B2, KDM4B, BCL3, TCF3, UGT2B4, TNFRSF25, CCL1, NR1I3, ZP1, AQP1, FGF21, CD5, RACK1, LPCAT1, GAB2, KCNH2, ITPR3, FBL,
USP9X, APPL1, NEDD9, CYBB, HNRNPL, OLR1, CCL27, POLE4, SH2B3, EED, DVL2, SMC1A, SDF4, TRO, RBM43, PTS, LHX8, MAOB, GHR, TRAF4, SRGAP2, NFIC, PLAC1, HSD17B3, PRSS1,
EDNRA, SSX4, PAX7, FBN3, PDHB, ITIH4, KLF10, RPSA, MAML2, CBL, EIF4B, LIAS, COL5A1, CA1, BCL2A1, HSPA1A, KANSL1, NOD1, BICC1, HMCN1, ALPI, MRPL19, A1BG, TRRAP, PRKAR1A,
RBM6, FOXK1, PRDM9, CITED2, TNFSF9, LGALS4, FAM184A, CPT1A, CASP4, MAGT1, DLX6, RPS20, PLK3, MTHFD1, TUBB2A, HPSE, TSHR, KDM5C, LOC102723996, RPL13A, PDIA3, H2BC5, CYP24A1, LOXL2, LGALS7,
MACF1, CDA, LGALS7B, SLC11A2, H3-3A, HPX, SPEN, RNF8, DPPA3, MEF2C, KLB, SIGLEC10, CCL13, PLA2G4A, ERAP1, ITK, PATL2, PROK2, RARG, LRIG2, HOXB1, STEAP1, EIF5B, CABLES1, KIF5B,
FUBP1, EMP1, ASCL2, NR4A2, CSNK2A2, TNFSF12, TLR8, SCN9A, CARD11, IL31, P4HB, MMP27, RSF1, LIG3, PNMA3, FGD6, GLP1R, COL11A1, AGO3, DDX4, CD8B, HOXD13, PRKAA1, UGT1A9, SUMO2,
UPF1, TNFAIP8, FCGR2A, ING3, STN1, TSC1, NKD1, ID2, NR1D1, TIGAR, PTGDS, FBLN5, PEPD, RHEX, FOXF2, CLIC1, LIG4, FUT8, HMGN5, AMBRA1, PSME3, TIMD4, TSPAN1, DSP, SETD7,
BCAT1, NR2C2, SEMA3C, TRADD, PMEL, ICOSLG, SERPING1, TPCN1, TUBB, HDAC10, USP28, ALDOA, GALNT12, PIBF1, DNER, MB, PORCN, C4BPA, MX1, KSR1, MUC3A, SOHLH1, PRR5L, PPARGC1B, EEF2K,
RPL11, CNR2, EPOP, MC3R, CD59, OTUB1, DAPK2, CLIC4, HMBOX1, USF1, CYP3A5, KLK10, CD244, MT2A, MST1, FLI1, CKB, RAG2, ZBTB7A, ERG, DNA2, MAPK11, PSCA, RPS6KA5, ACVR1C,
NFE2L1, LAMA4, EFNB1, PAXIP1, EDNRB, STOX1, CCN6, MAP1B, FANCG, RAN, ARL4C, PRDM16, RHD, COL4A2, DLX5, AMIGO2, INPPL1, CGB1, NAT10, SLCO4C1, LAMA1, STAT2, MLLT10, LGALS3BP, LMNB2,
BNIP3L, EIF3H, PFKFB4, ASS1, GOT2, MYH9, PCSK5, INSL3, CTSG, KLF3, UBE2T, TPD52, RACGAP1, SKIL, CPA4, COL2A1, CAB39L, ACTA1, KDM4C, PALLD, CLDN11, CD200R1, UBE2I, CP, CLDN10,
MARCHF7, TBX2, NAP1L5, PPP1R12A, PRDM14, PERP, NAA10, CD1A, ETAA1, CKMT1B, LPL, PRDX5, CASP2, B3GAT2, CRKL, FHL2, HDAC5, CAV2, PADI2, TYRP1, AKAP12, DNM1L, ST3GAL4, FGB, MYLK,
AVP, UCP1, ATRIP, SHISAL1, INHA, NLRC4, MMP8, ATG16L1, ZMYM1, GNA13, CSNK1E, TNFAIP3, PRKCZ, ITGB5, CCL14, ATAD5, FXYD3, SET, SOCS5, TH, MTHFD2, AHCY, ZBTB4, KDM3A, CUL5,
GSDMA, PDK3, FZD3, TRPM3, TOB1, CDH6, MAGI2, FDFT1, GGT1, CLDN5, DFFB, EPC1, CDKN2C, USP1, SQLE, PAX1, CD1E, EFNA5, PNPLA2, SYCE1, CTNNA3, TNK2, AMFR, REV1, CENPE,
FBLN2, FLT3LG, MAP1S, TUBA1B, BIRC6, SSX4B, USP11, CAMTA1, NFAT5, IRF5, RTL1, AQP2, GH2, SMG1, SPHK2, CHD7, PTK7, UBE2K, XDH, ABCC5, UGT2A2, PRKCI, SLCO1A2, APOD, C4A,
NUAK1, SPARCL1, CAPN6, PTPN13, EVI2B, SIAH2, KAT8, LAP3, CCN3, HCFC1R1, NOX1, GABRA6, AOPEP, IGSF10, FBXO45, ZFPM2, LPAR4, RASGRF1, MTA2, CLEC10A, SLC40A1, LIG1, EGLN2, HOXB8, ECT2,
CLSPN, IFIH1, HFM1, FNDC3B, SLC35G6, STAG1, RSPO2, TXNRD1, CDCA7, KLK4, RHO, CTRB1, TMEFF2, KCNMA1, MFN2, CTRB2, RLN2, CUL4A, MAD2L2, DIO2, BIRC7, GP6, CHD3, UVRAG, NPSR1,
LY96, MAPK6, PRKAA2, TNFSF14, CD1B, PROKR1, SOX3, CDC7, MEX3A, MSH5, RAD17, AQP3, NLRP12, MAP3K3, RYR2, SYCP3, CKM, POLD2, SLC34A2, IL2RG, BMF, LTBP2, CAVIN2, TIAL1, AQP7,
CUX1, PIK3C2G, DDB1, GINS2, PROZ, ENTPD2, RHOB, S100A8, ZMYND8, TBX1, OGN, SS18, HUWE1, HJURP, ACSS2, PODXL, CCR9, AICDA, G0S2, AGR3, EN2, MAP2K5, SERPINF2, C1GALT1C1, AFM,
FGF23, S100G, NIPBL, RORB, IL10RA, HELLS, IFNGR1, RIPK3, CBX3, ACO1, TFDP1, LOXL1, GFRA1, ULBP1, SOCS7, BCL11A, FAM13C, UGT2B11, PRRX1, CDC27, PPP2R3A, PRODH, KLRC3, RAPGEF3, AMOTL1,
PCDHGB4, LAMP3, ALDH2, SIK2, FGF12, NOL6, IRF2, HOXC12, EEF1A1, WWP1, RAB5B, NELFCD, KIFC1, MT1G, TSHZ3, CDKN2D, DAD1, LRP1, PRKCB, SPDL1, RYK, SCGB1A1, TRIM22, GRHL2, KLRB1,
KLRC2, NRCAM, LRIG1, SESN1, DNASE1, TCL1A, COL4A6, GABARAPL2, MRTFA, ZNF652, TNFRSF12A, RBM5, ADAM9, UGT2B10, LLGL2, MAPK8IP2, RXFP3, MCM10, SNCA, BRMS1, NRP2, CHD9, SLCO1B1, UGT1A5, CDH4,
ARHGDIB, ZYX, KL, FASTKD1, ENDOG, MLKL, RPL22L1, CCNG2, TARBP2, IKBKE, ARHGDIA, STX18, CDCA5, REST, RBP4, SAV1, UGT2A3, SAA2, MACROD1, CKMT2, FGG, EIF4G2, APOBEC3A, PIAS1, CXXC1,
AHCYL1, HHLA2, LAMP2, TUBB8, SOCS4, MTF2, MAP4K4, RBFOX2, NDN, ASH2L, POC1B, AEBP1, DIDO1, SLCO1B3, NID2, TSLP, NDUFA13, MAP2K2, TNIP2, MPPE1, DYRK1A, GHRHR, PCDH11X, SAG, OIP5,
PTPN12, GALNT4, KLKB1, ZRANB3, LTBP3, BCL10, PSMB9, ADCY8, AIF1, MAP2K3, EGR2, PCDH17, NCR3LG1, KCNH1, FBXO4, PPP2R5E, MUC13, DVL3, DCAF12L1, TOPBP1, G3BP1, SLC38A1, FGF11, UGT1A3, PLAGL2,
HGFAC, P2RX7, POU3F3, RNF168, ZDBF2, WASL, DDX3X, FAIM2, THRB, BECN2, POLB, PRSS23, ING4, ZPR1, HLA-DQB1, ADARB2, ACRV1, TFAP2D, F2R, FLOT2, DLAT, TCF7L1, SACK1A, MYCBP, IRF8,
TSPO, PCBP1, MARK2, CRISPLD2, PPP1R12B, MTSS1, FXR1, ABL2, SPRY1, CEMIP, SCN11A, PBX3, RUVBL1, ABCC3, SLC9A1, S100A12, NKG7, LILRB4, MTR, UPK1B, KDM1B, RAB27A, CDC5L, FBXW11, C3AR1,
SIAH1, HOXD3, CBR1, CXCL6, E2F8, LTBP1, TNFRSF17, WNT2B, THRA, KIR3DL3, CHD8, KNSTRN, STRA8, ACTG2, ANOS1, CD46, MARK1, RAPGEF4, SCIN, AFDN, FOXF1, HLA-DQA2, OTUB2, PRSS58, KIF14,
AFF1, CALCR, CAPN2, KNL1, NEIL1, CIB1, GREM2, ASNS, FGL2, U2AF2, S1PR3, MAPT, EMP3, ATP2C1, RBM38, SKIDA1, ACR, RAB11A, RUNX1T1, APOH, EIF3B, FCGRT, BIK, GDF7, H2BC4,
P2RX2, DNAJB7, B3GNT3, SCN10A, STIP1, RAB5A, HOXD1, INPP5D, RAMP1, NME2, SUV39H2, LIPE, COL6A3, ALPG, TK2, PDLIM3, TNFRSF6B, UIMC1, ABHD11, STYX, MEFV, ACKR4, MMP15, EFEMP2, POLI,
PPP2R5D, TFF2, MAP7, CYP2A6, UCP2, CDK3, PPP1R13B, HOXB4, LGR4, ASPG, KRT23, NAB2, CTSV, STAB1, IL34, EGLN3, APOA2, USF2, ELAVL3, SLC2A2, P2RY14, TUBA1C, CGB7, EDN2, IPO8,
POU2F1, NFIX, ITGA7, CDCA4, HSD17B4, HSPG2, FJX1, MXI1, CTNNBIP1, CDK14, MEF2D, PTTG2, NOP10, PAK5, LAIR1, GRB14, EIF6, ADH1B, SPOCK1, GCLM, ITGA4, LGMN, CDCA2, ICAM2, MAP4K3,
CCR10, ATG10, ARL5B, GZMM, P2RX4, BRDT, ANGPTL1, PLK2, BMP8B, TSPAN8, HLA-F, VASH2, PLXNA4, SIGLEC9, NTS, OGA, MARCHF8, DCPH1, ZFHX4, SOX14, CADM2, TPI1, NONO, CAPG, KHDRBS1,
RAD18, HMBS, SLC22A23, TPM1, SPRED2, CSPG4, SLC44A4, TRA2B, FOXR2, ACACB, LYPD1, DUOX1, CTNNA2, FBXW8, AIFM2, APOC1, PDGFRL, ITIH2, EIF1AX, AKR1D1, NUBP2, MGAT5, UBB, MAP3K2, RCAN1,
NAP1L1, GRN, TJP3, WNK1, ACTG1, IZUMO1, GPR161, ADRB3, CYP21A2, ASPN, GGTLC3, C1QA, MEIS2, IL4R, SLC22A9, TPM2, OSR2, DEFB1, CPEB4, MS4A1, ST6GAL1, RAD51AP1, RAP1A, PKN1, TRPC4,
CKS2, CCNF, HBB, TAL1, ORAI1, KHDRBS3, TBX5, MAP3K13, ASH1L, TIMELESS, RCC2, SOX18, PPP2R5A, USP22, PLCB1, TPSAB1, NOP2, SLC5A5, TSPYL2, HAMP, ZFP36, ACVRL1, PER1, PGAM1, GJB2,
SOX12, ARHGAP1, STING1, LOC112694756, FOXP4, B4GALT2, UBR5, CT47A4, IL33R, NLRP6, MYO10, HOXC5, CAPN5, SOHLH2, GH1, C1R, MFAP5, SERPINH1, STAC, DUSP7, RCVRN, BCLAF1, KPNA2, MINK1, DAB2IP,
TM4SF1, ADAMTS5, SERPINA7, OTUD5
